PMC8000263 F2
Homo sapiens, Enrichr library PFOCR Pathways 2023

Study: PMC8000263
Set type: genes read from a pathway figure of a published paper
Resource: https://pfocr.wikipathways.org/

Genes (13):
- ACSL3 (acyl-CoA synthetase long chain family member 3)
- ACSL4 (acyl-CoA synthetase long chain family member 4)
- ADA (adenosine deaminase)
- CD36 (CD36 molecule (CD36 blood group))
- EDA (ectodysplasin A)
- ELOVL2 (ELOVL fatty acid elongase 2)
- FADS1 (fatty acid desaturase 1)
- FADS2 (fatty acid desaturase 2)
- FASN (fatty acid synthase)
- GLA (galactosidase alpha)
- GPX4 (glutathione peroxidase 4)
- LPCAT3 (lysophosphatidylcholine acyltransferase 3)
- PEBP1 (phosphatidylethanolamine binding protein 1)
